# 15090461-Table2

Organism: Homo sapiens
Source: Harmonizome dataset GeneSigDB Published Gene Signatures
Set type: PubMedID
Association: gene-PubMedID associations by PubMedID of publication reporting gene signature
Measurement: association by data aggregation

Genes (35):
- ALOX5AP (arachidonate 5-lipoxygenase activating protein)
- CCNB2 (cyclin B2)
- CCR1 (C-C motif chemokine receptor 1)
- CD36 (CD36 molecule (CD36 blood group))
- CD38 (CD38 molecule)
- CEP55 (centrosomal protein 55)
- CHST2 (carbohydrate sulfotransferase 2)
- CPA3 (carboxypeptidase A3)
- CREBRF (CREB3 regulatory factor)
- CSF2RB (colony stimulating factor 2 receptor subunit beta)
- DHRS9 (dehydrogenase/reductase 9)
- FCER1A (Fc epsilon receptor Ia)
- GINS2 (GINS complex subunit 2)
- HDC (histidine decarboxylase)
- HGF (hepatocyte growth factor)
- HLA-C (major histocompatibility complex, class I, C)
- HMMR (hyaluronan mediated motility receptor)
- IGLL1 (immunoglobulin lambda like polypeptide 1)
- IL7R (interleukin 7 receptor)
- KEL (Kell metallo-endopeptidase (Kell blood group))
- KIF15 (kinesin family member 15)
- KIF23 (kinesin family member 23)
- KLF1 (KLF transcription factor 1)
- MKI67 (marker of proliferation Ki-67)
- MPO (myeloperoxidase)
- MSTN (myostatin)
- P2RX5 (purinergic receptor P2X 5)
- PAG1 (phosphoprotein membrane anchor with glycosphingolipid microdomains 1)
- PCLAF (PCNA clamp associated factor)
- PCNA (proliferating cell nuclear antigen)
- PLEK (pleckstrin)
- SLC11A2 (solute carrier family 11 member 2)
- SLC27A2 (solute carrier family 27 member 2)
- TRGC1 (T cell receptor gamma constant 1)
- ZWINT (ZW10 interacting kinetochore protein)

Study: PMID:15090461
Link: http://genesigdb.org/genesigdb/signaturedetail.jsp?signatureId=15090461-Table2
